# dilated cardiomyopathy 2D

Organism: Rattus norvegicus
Source: Alliance of Genome Resources disease annotations
Evidence codes: IEA electronic annotation

A dilated cardiomyopathy that is characterized by neonatal onset of severe cardiomyopathy, with rapid progression to cardiac decompensation and death unless the patient undergoes heart transplantation and that has material basis in homozygous or compound heterozygous mutation in the RPL3L gene on chromosome 16p13.

Associated genes (1):
- Rpl3l (ribosomal protein L3-like): implicated via orthology, IEA based on RPL3L (Hsa)

Identifier: DOID:0081160
Synonyms: CMD2D
Parent terms: is a autosomal recessive disease; is a dilated cardiomyopathy
